Organism: Aspergillus nidulans FGSC A4
Source: Gene Ontology annotations
Aspect: biological process
Evidence codes: IMP mutant phenotype

Genes annotated directly (1):
- hapE (CCAAT-binding factor complex subunit HapE): acts upstream of or within, IMP PMID:9858535

Further genes annotated to more specific terms (20):
acuM, ANIA_02425, ANIA_03369, ANIA_04510, ANIA_04536, ANIA_05808, ANIA_06207, ANIA_07501, ANIA_08846, ANIA_09461, ANIA_10054, ANIA_10800, ANIA_11164, bimG, cyaA, fyv10, pkaA, rho2, rhoA, snf4

GO term: regulation of carbohydrate metabolic process
Any process that modulates the frequency, rate or extent of the chemical reactions and pathways involving carbohydrates.
Identifier: GO:0006109
Synonyms: regulation of carbohydrate metabolism
Parent terms: is a regulation of primary metabolic process
Regulates: regulates carbohydrate metabolic process
Child terms with annotated genes: regulation of glucose metabolic process (9); regulation of polysaccharide metabolic process (10); regulation of carbohydrate biosynthetic process (13); regulation of carbohydrate catabolic process (5); negative regulation of carbohydrate metabolic process (5); positive regulation of carbohydrate metabolic process (6); regulation of trehalose metabolic process (1)
